Organism: Xenopus tropicalis
Source: Gene Ontology annotations
Aspect: biological process
Evidence codes: ISS sequence or structural similarity

Genes annotated directly (1):
- olfm1 (olfactomedin 1): acts upstream of or within, ISS

GO term: cardiac epithelial to mesenchymal transition
A transition where a cardiac epithelial cell loses apical/basolateral polarity, severs intercellular adhesive junctions, degrades basement membrane components and becomes a migratory mesenchymal cell.
Identifier: GO:0060317
Synonyms: heart epithelial to mesenchymal transition
Parent terms: is a epithelial to mesenchymal transition; part of heart morphogenesis
